Organism: Gallus gallus
Source: Gene Ontology annotations
Aspect: molecular function
Evidence codes: IBA biological aspect of ancestor; IEA electronic annotation

Genes annotated directly (4):
- GHRHR-LR: enables, IEA
- LOC771308: enables, IEA
- GHRHR: enables, IBA; IEA
- GHSR: enables, IEA

GO term: growth hormone-releasing hormone receptor activity
Combining with growth hormone-releasing hormone to initiate a change in cell activity.
Identifier: GO:0016520
Parent terms: is a G protein-coupled receptor activity
